nuclear inclusion body
Xenopus laevis, Gene Ontology annotations

An intranuclear focus at which aggregated proteins have been sequestered.

Identifier: GO:0042405
Parent terms: is a inclusion body; part of nucleus
Aspect: cellular component
Evidence codes: ISS sequence or structural similarity

Genes annotated directly: located in, ISS (4):
nbn.L, pabpn1.L, pabpn1.S, tpr.S
